miRNA-mediated gene silencing by inhibition of translation
Canis lupus familiaris, Gene Ontology annotations

An RNA interference pathway in which microRNAs (miRNAs) block the translation of target mRNAs into proteins. Once incorporated into a RNA-induced silencing complex (RISC), a miRNA will typically mediate repression of translation if the miRNA imperfectly base-pairs with the 3' untranslated regions of target mRNAs.

Identifier: GO:0035278
Synonyms: down regulation of translation involved in gene silencing by miRNA; down-regulation of translation involved in gene silencing by miRNA; downregulation of translation involved in gene silencing by miRNA; gene silencing by miRNA, negative regulation of translation; miRNA mediated inhibition of translation; negative regulation of translation involved in gene silencing by microRNA
Parent terms: is a negative regulation of translation; is a miRNA-mediated post-transcriptional gene silencing
Aspect: biological process
Evidence codes: IBA biological aspect of ancestor; IEA electronic annotation

Genes annotated directly (2):
- LIMD1 (LIM domain containing 1): involved in, IBA; IEA
- WTIP (WT1 interacting protein): involved in, IBA; IEA

Genes annotated directly: involved in, IEA (6):
- AGO1 (argonaute RISC component 1)
- AGO2 (argonaute RISC catalytic component 2)
- TRIM71 (tripartite motif containing 71)
- ZFP36 (ZFP36 ring finger protein)
- EIF4G1 (eukaryotic translation initiation factor 4 gamma 1)
- TNRC6A (trinucleotide repeat containing adaptor 6A)
